Organism: Homo sapiens
Source: GenCC gene-disease validity submissions

Genes (1):
- CEP290 (centrosomal protein 290): definitive (autosomal recessive, ClinGen) PMID:16632484 PMID:16682970; definitive (autosomal recessive, Natera)

Disease: CEP290-related ciliopathy
Identifier: MONDO:0100451
